# Childhood Gliomatosis Cerebri

Organism: Homo sapiens
Source: DisGeNET, all sources
Class: Neoplastic Process

Score below 0.1, mostly text-mined (9):
IDH1, TP53, BRAF, CD44, FGFR4, MSH6, TNC, PTEN, INA

UMLS: C3897070
